Organism: Homo sapiens
Source: Gene Ontology annotations
Aspect: biological process
Evidence codes: IBA biological aspect of ancestor; IEA electronic annotation; IEP expression pattern; ISS sequence or structural similarity; TAS traceable author statement

Genes annotated directly (9):
- APLP1 (amyloid beta precursor like protein 1): acts upstream of or within, ISS
- DRAXIN (dorsal inhibitory axon guidance protein): involved in, ISS; IBA; IEA
- ITGAM (integrin subunit alpha M): involved in, ISS (occurs in hippocampal formation; occurs in microglial cell)
- KDM2B (lysine demethylase 2B): involved in, ISS; IEA
- NKX2-1 (NK2 homeobox 1): involved in, IEP PMID:15494458
- OTX2 (orthodenticle homeobox 2): involved in, TAS PMID:15705863
- SOX2 (SRY-box transcription factor 2): involved in, IEP PMID:18285410; IBA
- TYROBP (transmembrane immune signaling adaptor TYROBP): involved in, ISS (occurs in hippocampal formation; occurs in microglial cell); IEA
- VAX2 (ventral anterior homeobox 2): involved in, ISS; IEA

Genes annotated directly: involved in, IEA (17):
DLX6-AS1, ZIC1, SEMA3G, SEMA3D, RAC1, FOXP1, SEMA3E, DRD2, DNAJB1, SSTR1, SEMA3A, PAFAH1B1, ZIC3, HESX1, PCDH9, NOG, NEUROG3

Genes annotated directly: involved in, IBA (4):
- NEUROG1 (neurogenin 1)
- NEUROG2 (neurogenin 2)
- PAX4 (paired box 4)
- PAX6 (paired box 6)

Genes annotated directly: involved in, ISS (4):
SHH GPR161 STIL DLC1

Complexes and other annotated entities (13):
- HSALNT0125968: involved in, IEA
- HSALNT0342163: involved in, IEA
- HSALNT0125965: involved in, IEA
- HSALNT0342167: involved in, IEA
- PREDICTED lncRNA (TCONS_00245393): involved in, IEA
- non-coding RNA: involved in, IEA
- DLX6 antisense RNA 1: involved in, IEA
- HSALNT0125966: involved in, IEA
- sRNA (ENSG00000277124.1): involved in, IEA
- PREDICTED lncRNA (TCONS_00245396): involved in, IEA
- HSALNT0342172: involved in, IEA
- sRNA (ENSG00000274409.1): involved in, IEA
- ATOH7 (atonal bHLH transcription factor 7): involved in, IEA

Further genes annotated to more specific terms (217):
RTN4, XRN2, TSKU, PHLPP2, OPHN1, NRP2, PROP1, INHBB, SALL3, NRP1, DIXDC1, BBS4, ADGRG1, ASCL1, ATP2B4, SLC38A2, ADAT3, CDK6, COL3A1, UQCRQ, NOTCH2NLB, ZSWIM6, NCOA1, CDK5R1, ATP7A,
ADAT2, RTN4R, NTRK2, INHBA, KCNC2, DISC1, ERBB4, LPAR1, SLC2A1, FGF8, KCNA1, FOXB1, SOCS7, TRAPPC9, RTN4RL2, NRGN, FGF13, BLOC1S2, NDEL1, LRP8, SEMA5A, SLIT2, PEX13, NARS1, SUN1,
METTL3, PRDM13, SMC4, TOX, SIN3A, NPY, TUBB2A, FLNA, ATP1B2, HAP1, DAB1, PLXNA4, NDNF, BNIP3, SRGAP2C, PLXNA3, EPHA5, AKIRIN2, NFIB, FOXP2, SMC2, RYK, SEMA6B, GART, PLXNA1,
NUMB, BLOC1S6, NOTCH2NLA, SRGAP2, RAPGEF2, HTR6, SKI, NSUN5, EZH2, ATP1A2, TUBA1A, SLC32A1, TMEM108, KIF26A, EIF2B5, ZDHHC16, WNT5A, ATIC, NEUROD1, FAT4, SRD5A2, PALS1, ARL13B, FGFR2, HES5,
TBR1, PITX2, CASP3, BTBD3, EPHB3, DMD, KIRREL3, NUMBL, GLI2, XAB2, CXCL12, NCAPG2, SZT2, SRD5A1, PPP1R9B, TMEM14B, CSF1R, MGARP, SIX3, FOS, NKX2-6, CDH1, MDK, NDE1, SLIT1,
AKNA, SCYL2, ZMIZ1, FEZ1, HOOK3, P2RY12, BMP4, LHX1, HTR5A, KDM6B, PTEN, AVPR2, CNTNAP2, PTCHD1, ALDH1A2, AVPR1A, SHANK3, GSK3B, WNT2B, NOTCH2NLC, DRD1, GRIN3A, SOX3, MCPH1, EFNA2,
CFL1, GSX2, WDR62, DAB2IP, SALL1, CSNK2A2, NR0B1, GHRH, SCN5A, NEFL, NF1, KCNC1, CHRNB2, KCNA2, LHX6, PLCB1, PCM1, DOCK7, HES1, EOMES, RTN4RL1, MBOAT7, SLC8A3, LAMB1, BMP2,
RARA, ID2, CHD5, RAB3GAP1, FXR1, WNT7B, METTL14, DCT, KIF14, PROX1, EZH1, ROBO2, RELN, OGDH, WNT7A, ROBO1, SMO, TYRO3, ARHGAP11B, SCT, LRRK2, MFSD2A, LHX8, C12orf57, C21orf91,
GRIA1, EPHB2, SUN2, MKKS, WNT3A, CCDC85C, FEZF2, FXR2, AQP1, EFHC1, AGTPBP1, PHACTR1, FEZF1, CTNNB1, BBS2, POU1F1, FUT1

GO term: forebrain development
The process whose specific outcome is the progression of the forebrain over time, from its formation to the mature structure. The forebrain is the anterior of the three primary divisions of the developing chordate brain or the corresponding part of the adult brain (in vertebrates, includes especially the cerebral hemispheres, the thalamus, and the hypothalamus and especially in higher vertebrates is the main control center for sensory and associative information processing, visceral functions, and voluntary motor functions).
Identifier: GO:0030900
Synonyms: prosencephalon development
Parent terms: is a animal gross anatomical part developmental process; part of brain development
Child terms with annotated genes: diencephalon development (42); telencephalon development (176); limbic system development (68); cell proliferation in forebrain (15); forebrain regionalization (5); forebrain generation of neurons (40); forebrain cell migration (38); forebrain astrocyte differentiation (1); forebrain morphogenesis (5)
